Organism: Candida albicans SC5314
Source: Candida Genome Database phenotype annotations

Genes whose perturbation gives this phenotype (5):
- CAALFM_C205290CA (uncharacterized protein): null, homozygous diploid, classical genetics PMID:29203491
- CAALFM_C303110WA (uncharacterized protein): null, homozygous diploid, classical genetics PMID:29203491
- HYS2 (DNA-directed DNA polymerase delta subunit): null, homozygous diploid, classical genetics PMID:29203491
- PEX14 (Pex14p): null, homozygous diploid, classical genetics PMID:29203491
- POR1 (porin): null, homozygous diploid, classical genetics PMID:29203491

Phenotype: resistance to chemicals: increased (GPI-Ly7)
Parent terms: is a resistance to chemicals: increased
